Organism: Xenopus tropicalis
Source: Alliance of Genome Resources disease annotations
Evidence codes: IEA electronic annotation

Associated genes (55):
- ar (androgen receptor): implicated via orthology, IEA based on AR (Hsa)
- bax (BCL2-associated X protein): implicated via orthology, IEA based on Bax (Rno)
- bcl2 (B-cell CLL/lymphoma 2): implicated via orthology, IEA based on Bcl2 (Rno) | marker via orthology, IEA based on BCL2 (Hsa)
- bcl2l1 (BCL2 like 1): implicated via orthology, IEA based on Bcl2l1 (Rno)
- birc5 (baculoviral IAP repeat containing 5): implicated via orthology, IEA based on Birc5 (Rno)
- ccl5 (chemokine (C-C motif) ligand 5): marker via orthology, IEA based on Ccl5 (Rno)
- cd36 (CD36 molecule (CD36 blood group)): marker via orthology, IEA based on CD36 (Hsa)
- cd36l (CD36 molecule (thrombospondin receptor)-like): marker via orthology, IEA based on CD36 (Hsa)
- ctnnb1 (catenin beta 1): marker via orthology, IEA based on CTNNB1 (Hsa)
- cxcl2 (C-X-C motif chemokine ligand 2): marker via orthology, IEA based on CXCL8 (Hsa)
- cxcl8a (C-X-C motif chemokine ligand 8a gene 1): marker via orthology, IEA based on CXCL8 (Hsa)
- cxcl8a.2 (C-X-C motif chemokine ligand 8a gene 2): marker via orthology, IEA based on CXCL8 (Hsa)
- cxcl8b.2 (C-X-C motif chemokine ligand 8b gene 2): marker via orthology, IEA based on CXCL8 (Hsa)
- cyp19a1 (cytochrome P450 family 19 subfamily A member 1): implicated via orthology, IEA based on Cyp19a1 (Rno) | marker via orthology, IEA based on CYP19A1 (Hsa)
- cyp1a1 (cytochrome P450 family 1 subfamily A member 1): marker via orthology, IEA based on CYP1A1 (Hsa)
- dnmt1 (DNA methyltransferase 1): marker via orthology, IEA based on DNMT1 (Hsa)
- dnmt3a (DNA (cytosine-5-)-methyltransferase 3 alpha): marker via orthology, IEA based on DNMT3A (Hsa)
- ebag9 (estrogen receptor binding site associated, antigen, 9): marker via orthology, IEA based on EBAG9 (Hsa)
- egr1 (early growth response 1): marker via orthology, IEA based on Egr1 (Rno)
- esr1 (estrogen receptor 1): implicated via orthology, IEA based on ESR1 (Hsa)
- ezh2 (enhancer of zeste 2 polycomb repressive complex 2 subunit): implicated via orthology, IEA based on Ezh2 (Rno)
- fgfr2 (fibroblast growth factor receptor 2): marker via orthology, IEA based on FGFR2 (Hsa)
- foxp3 (forkhead box P3): marker via orthology, IEA based on FOXP3 (Hsa)
- gc (group-specific component (vitamin D binding protein)): marker via orthology, IEA based on GC (Hsa)
- ghrh (growth hormone releasing hormone): marker via orthology, IEA based on GHRH (Hsa)
- hdac2 (histone deacetylase 2): marker via orthology, IEA based on Hdac2 (Rno)
- hdac3 (histone deacetylase 3): implicated via orthology, IEA based on Hdac3 (Mmu)
- ifng (interferon gamma): marker via orthology, IEA based on IFNG (Hsa)
- il10 (interleukin 10): implicated via orthology, IEA based on Il10 (Rno)
- kdr (kinase insert domain receptor): marker via orthology, IEA based on Kdr (Rno)
- kras (KRAS proto-oncogene, GTPase): implicated via orthology, IEA based on Kras (Mmu)
- LOC100494927 (serine protease inhibitor Kazal-type 1): marker via orthology, IEA based on SPINK1 (Hsa)
- LOC100496615 (sialic acid-binding lectin): marker via orthology, IEA based on ANG (Hsa)
- LOC116408900 (progesterone receptor-like): marker via orthology, IEA based on Pgr (Rno) | implicated via orthology, IEA based on PGR (Hsa)
- lyn (LYN proto-oncogene, Src family tyrosine kinase): marker via orthology, IEA based on Lyn (Rno)
- mdk (midkine): marker via orthology, IEA based on MDK (Hsa)
- mhc2-dab (major histocompatibility complex, class II, DA beta): implicated via orthology, IEA based on HLA-DRB1 (Hsa)
- mmp2 (matrix metallopeptidase 2): marker via orthology, IEA based on Mmp2 (Rno)
- mmp9.2 (matrix metallopeptidase 9 gene 2): marker via orthology, IEA based on Mmp9 (Rno)
- nfkbia (NFKB inhibitor alpha): marker via orthology, IEA based on Nfkbia (Rno)
- pgr (progesterone receptor): marker via orthology, IEA based on Pgr (Rno) | implicated via orthology, IEA based on PGR (Hsa)
- plk1 (polo like kinase 1): marker via orthology, IEA based on PLK1 (Hsa)
- ptges (prostaglandin E synthase): marker via orthology, IEA based on PTGES (Hsa)
- ptgs2 (prostaglandin-endoperoxide synthase 2): implicated via orthology, IEA based on Ptgs2 (Rno)
- ptk2 (protein tyrosine kinase 2): marker via orthology, IEA based on PTK2 (Hsa)
- ptpn22 (protein tyrosine phosphatase non-receptor type 22): implicated via orthology, IEA based on PTPN22 (Hsa)
- runx1 (RUNX family transcription factor 1): marker via orthology, IEA based on Runx1 (Rno)
- sell (selectin L): marker via orthology, IEA based on Sell (Rno)
- serpinf1 (serpin peptidase inhibitor, clade F (alpha-2 antiplasmin, pigment epithelium derived factor), member 1): implicated via orthology, IEA based on SERPINF1 (Hsa) | marker via orthology, IEA based on Serpinf1 (Rno)
- tnf (tumor necrosis factor): implicated via orthology, IEA based on Tnf (Rno)
- vav1 (vav guanine nucleotide exchange factor 1): marker via orthology, IEA based on Vav1 (Rno)
- vegfa (vascular endothelial growth factor A): marker via orthology, IEA based on Vegfa (Rno)
- vegfb (vascular endothelial growth factor B): marker via orthology, IEA based on Vegfa (Rno)
- vip (vasoactive intestinal peptide): marker via orthology, IEA based on VIP (Hsa)
- XB5802829 (amphinase-4-like): marker via orthology, IEA based on ANG (Hsa)

Further genes annotated to more specific terms (143):
- bmp4 (bone morphogenetic protein 4)
- rnf43 (ring finger protein 43)
- sf3b1 (splicing factor 3b subunit 1)
- LOC116408605 (interstitial collagenase-like)
- rrm2.2 (ribonucleotide reductase M2, gene 2)
- atm (ATM serine/threonine kinase)
- mlh3 (mutL homolog 3)
- cdh3 (cadherin 3)
- gsk3b (glycogen synthase kinase 3 beta)
- notch1 (notch 1 receptor)
- fgf7 (fibroblast growth factor 7)
- nos3 (nitric oxide synthase 3)
- socs2 (suppressor of cytokine signaling 2)
- LOC100135405 (uncharacterized LOC100135405)
- cd59 (CD59 molecule (CD59 blood group))
- ugt1a1 (UDP glucuronosyltransferase 1 family, polypeptide A1)
- kit (KIT proto-oncogene receptor tyrosine kinase)
- ptgs1 (prostaglandin-endoperoxide synthase 1)
- tp53 (tumor protein p53)
- apc (adenomatous polyposis coli)
- bet1l (Bet1 golgi vesicular membrane trafficking protein like)
- pdgfrb (platelet-derived growth factor receptor, beta polypeptide)
- cdh13 (cadherin 13)
- rassf1 (Ras association domain family member 1)
- ncoa1 (nuclear receptor coactivator 1)
- tff3 (trefoil factor 3, gene 1)
- smad2 (SMAD family member 2)
- jup (junction plakoglobin)
- braf (B-Raf proto-oncogene, serine/threonine kinase)
- sult1e1 (sulfotransferase family 1E member 1)
- spag9 (sperm associated antigen 9)
- bad (BCL2 associated agonist of cell death)
- fgf2 (fibroblast growth factor 2)
- lnpep (leucyl/cystinyl aminopeptidase)
- arc3 (amphibian RCA protein 3)
- ccne1 (cyclin E1)
- timp2 (TIMP metallopeptidase inhibitor 2)
- tes (testin LIM domain protein)
- ncor2 (nuclear receptor corepressor 2)
- pold1 (polymerase (DNA directed), delta 1, catalytic subunit)
- notch4 (notch 4)
- egfr (epidermal growth factor receptor)
- akt2 (v-akt murine thymoma viral oncogene homolog 2)
- pole (polymerase (DNA directed), epsilon, catalytic subunit)
- LOC116408897 (collagenase 3-like)
- grb2 (growth factor receptor bound protein 2)
- apex1 (APEX nuclease (multifunctional DNA repair enzyme) 1)
- kiss1 (kisspeptin)
- LOC100491547 (matrix metalloproteinase-18)
- wnt2 (Wnt family member 2)
- aurka (aurora kinase A)
- cd68 (CD68 molecule)
- shbg (sex hormone binding globulin)
- sparc (secreted protein, acidic, cysteine-rich (osteonectin))
- axin2 (axin 2)
- mmp1 (matrix metallopeptidase 1)
- cdc25c (cell division cycle 25C)
- erap1 (endoplasmic reticulum aminopeptidase 1)
- comt (catechol-O-methyltransferase)
- timp4 (TIMP metallopeptidase inhibitor 4)
- mei1 (meiotic double-stranded break formation protein 1)
- egf (epidermal growth factor)
- ywhaq (tyrosine 3-monooxygenase/tryptophan 5-monooxygenase activation protein theta)
- LOC100491706 (NACHT, LRR and PYD domains-containing protein 14)
- hras (HRas proto-oncogene, GTPase)
- wt1 (WT1 transcription factor)
- LOC116406461 (UDP-glucuronosyltransferase 1-1-like)
- mre11 (MRE11 homolog, double strand break repair nuclease)
- nkx2-1 (NK2 homeobox 1)
- tymp (thymidine phosphorylase)
- jak1 (Janus kinase 1 (a protein tyrosine kinase))
- lta (lymphotoxin alpha)
- mcph1 (microcephalin 1)
- htra2 (htra serine peptidase 2)
- aurkb (aurora kinase B)
- tsg101 (tumor susceptibility 101)
- bag1 (BAG cochaperone 1)
- errfi1 (ERBB receptor feedback inhibitor 1)
- rad21 (RAD21 cohesin complex component)
- erbb3 (erb-b2 receptor tyrosine kinase 3)
- LOC108644478 (NACHT, LRR and PYD domains-containing protein 14)
- inha (inhibin subunit alpha)
- pdcd10 (programmed cell death 10)
- eftud2 (elongation factor Tu GTP binding domain containing 2)
- sult1a1 (sulfotransferase family 1A member 1)
- st14 (suppression of tumorigenicity 14)
- msh3 (mutS homolog 3)
- tgfbr3 (transforming growth factor beta receptor III)
- smad4 (SMAD family member 4)
- smad7 (SMAD family member 7)
- irf1 (interferon regulatory factor 1)
- chek2 (checkpoint kinase 2)
- atp7b (ATPase, Cu++ transporting, beta polypeptide)
- erbb4 (erb-b2 receptor tyrosine kinase 4)
- gpx3 (glutathione peroxidase 3)
- cga (glycoprotein hormones, alpha polypeptide)
- cdkn1b (cyclin-dependent kinase inhibitor 1B (p27, Kip1))
- wnt5a (Wnt family member 5A)
- prkca (protein kinase C, alpha)
- LOC100489735 (matrix metalloproteinase-18)
- msh6 (mutS homolog 6)
- mlh1 (mutL homolog 1)
- cdkn2b (cyclin-dependent kinase inhibitor 2B)
- inhba (inhibin subunit beta A)
- mcm4 (minichromosome maintenance complex component 4)
- jun (jun proto-oncogene)
- bsg (basigin (Ok blood group))
- cdk2 (cyclin-dependent kinase 2)
- timp1 (TIMP metallopeptidase inhibitor 1)
- msh2 (mutS homolog 2)
- LOC116408899 (collagenase 3-like)
- cd9 (CD9 protein)
- erbb2 (erb-b2 receptor tyrosine kinase 2)
- comt.2 (catechol-O-methyltransferase gene 2)
- daxx (death-associated protein 6)
- wnt4 (Wnt family member 4)
- atr (ATR serine/threonine kinase)
- arid1a (AT-rich interaction domain 1A)
- areg (Amphiregulin)
- pik3r1 (phosphoinositide-3-kinase regulatory subunit 1)
- brca2 (BRCA2, DNA repair associated)
- LOC101731804 (collagenase 3-like)
- cdh1 (cadherin 1, type 1)
- mmp7 (matrix metallopeptidase 7)
- nlrp12 (NACHT, LRR and PYD domains-containing protein 12)
- ca9 (carbonic anhydrase IX)
- smad3 (SMAD family member 3)
- cd82 (CD82 molecule)
- ccnb1.2 (cyclin B1 gene 2)
- angpt1 (angiopoietin 1)
- pdgfra (platelet derived growth factor receptor alpha)
- runx3 (RUNX family transcription factor 3)
- fgf1 (fibroblast growth factor 1)
- tnfrsf1a (TNF receptor superfamily member 1A)
- wif1 (WNT inhibitory factor 1)
- foxo3 (forkhead box O3)
- cdc25b (cell division cycle 25B)
- mapk1 (mitogen-activated protein kinase 1)
- stk11 (serine/threonine kinase 11)
- ccnb1 (cyclin B1)
- alb (albumin)
- pten (phosphatase and tensin homolog)
- pik3cb (phosphatidylinositol-4,5-bisphosphate 3-kinase catalytic subunit beta)

Disease: endometriosis
A female reproductive system disease characterized by the growth of endometrial tissue outside the uterine body.
Identifier: DOID:289
Synonyms: ENDO1; endometrioma; endometriomas; endometrioses
Parent terms: is a female reproductive system disease
Child terms with annotated genes: endosalpingiosis (1); endometriosis of pelvic peritoneum (1); endometrial cancer (164); endometriosis of uterus (2)
